# PMC8106074 F1

Organism: Homo sapiens
Source: Enrichr library PFOCR Pathways 2023
Set type: genes read from a pathway figure of a published paper
Resource: https://pfocr.wikipathways.org/

Genes (10):
IL6R, BMP6, HFE, JAK1, SMAD4, STAT3, HAMP, BMP2, TMPRSS6, TFR2

Study: PMC8106074
